Transcription factor: ZNF483 (zinc finger protein 483)
Species: Homo sapiens
Database: ChEA3 tissue library, upper GI
Content: genes co-expressed with the factor in samples of this tissue

Co-expressed genes (300):
CCDC144A, TRIM72, LINC02898, ARHGAP22, CDKL5, ZC3H12D, TTC7B, TMEM212, ZNF493, PCDHA4, FBXO15, OPHN1, FRK, TTC39B, CYP46A1, KIR3DX1, C2CD3, HTRA4, SPATA6L, ZNF891, ADAM32, CA5B, GNRHR2, NPFFR1, CLN5,
GRAMD4P3, FAM228B, WDPCP, ADAMTSL3, DDHD1, SLC36A2, MAB21L3, MIPOL1, TPH2, FCRL5, ASB3, REL, HLA-DQA1, ZNF471, CCDC169, RPAP2, YIPF4, FSIP2, WFDC11, KYNU, MPV17L, LCLAT1, RILPL1, CCDC122, SLC35E3,
ITK, ZC3H11D, FAM197Y9, ZKSCAN3, IGHVII-30-43, KLRD1, ZNF480, HACD1, PARP15, L2HGDH, ASTN2, AP002962.1, ZNF101, CFAP54, XAF1, PGBD4, AL023875.1, RP11-749H20.3, TMEM45A, UNC13C, KPNA5, NXNL2, HTN1, MX2, NXPE3,
NOPCHAP1, RP11-302F12.1, ACBD7, ZBTB8B, RP4-581O6.1, RP11-511H9.3, FAM241A, SPTLC3, SHISA9, LRRC57, MTND2P8, FBXL18, MMS22L, PDE12, BLOC1S6, GK5, CA5A, CFAP69, PUS7L, RP11-286N22.8, CACNA1A, TPRXL, INTU, TRAPPC3L, NFX1,
ZNF397, INIP, GDPGP1, IDO2, ATP9B, GBP4, GPALPP1, NEDD4, MORC4, GPR137C, SLC11A1, ZNF382, AC010646.3, MTO1, RP1-199J3.5, RTN2, MYO15A, MCF2L2, ANKLE1, RP11-24B13.2, SPN, KRT18P35, COL28A1, RP4-552O12.1, RSKR,
SFT2D2, USP32P1, DMBX1, AC073333.1, HES2, HNRNPA1P54, TNFRSF9, RP11-580J4.1, RP11-274M17.1, TRIML2, LILRB4, TBC1D8B, POTEC, CATSPERG, MOSPD2, RP11-153M7.3, TCEANC, RP11-402G3.6, PCBD2, RP11-222O23.1, RP5-890O15.3, PGBD2, SRD5A1, TCTN1, FAM111B,
LRRC69, SYTL2, AL136097.1, SCLY, GOLGA8IP, RPL23AP56, SNRPBP1, RAB11FIP4, C2orf81, ORC4, KRTAP4-11, KIAA1328, TMEM192, GSG1, SEPTIN7P2, ZSCAN30, LDHC, MTCYBP6, OR5AM1P, RBM28, SLC35F4, OLA1P3, SNURF, CCDC90B, SLC24A2,
AC005255.6, AKAP5, WFDC1, ZNF83, RP11-570J4.2, PAAF1, KCNV1, CFLAR, ZNF333, ZNF816-ZNF321P, DAW1, GABRA6, RASGRP3, RAD51C, SSTR2, NUP42, GOLGA8G, EMX2, SPP2, RP3-435K13.1, BROX, C1QTNF2, ASRGL1, GFI1B, FBXL20,
DPPA4, AC093106.4, GALC, ITGAX, ZNF280D, SAG, CTD-3105H18.5, SULT1A1, RP13-492C18.2, TRIM51FP, CCBE1, MOGAT3, AC131056.6, ASB4, CHST12, CLN3, PRR30, RP11-66C24.1, SLFN12L, FYB2, KCNJ3, POU5F2, ZSWIM1, GJA8, CICP27,
NAV3, SSX8P, SLC9A4, ZNF383, SULT1B1, ZNF414, PSG6, RP11-325O24.5, FYTTD1, KLLN, GLIPR1L2, TSLIG3C, PKNOX2, TCAF2, SLC29A4, RP11-294C11.7, MMAB, APOBEC3D, ORC6, FAM124A, AC093698.1, RP1-107N3.2, KCNE4, REXO1L1P, AP1M1,
MTRFR, RP11-453O22.1, MRPS15P1, PCDH9, RINL, CUL4AP1, SOD2, RP11-252C24.2, WDR93, TBC1D24, FGF23, ZNF70, CT45A8, MTATP8P2, RP11-126M14.1, CCL5, OR4G3P, RP11-347C12.12, RP1-76C18.1, HCAR1, MARK2P11, CELF4, CNR2, RP11-488C13.1, ADAMTS4,
PEX26, CTD-2521M24.4, TFPI, CNTLN, OR4N2, RCC2P3, ADH4, MAS1, DPRXP6, SSMEM1, LPAL2, NLRP12, ZBTB8A, SCD5, RP3-358H7.1, WDR41, CEP63, GOLGA8EP, PLA2G4D, CCDC144BP, SFI1, ALG14, PRRG3, SAGE1, ZNF445
